Organism: Homo sapiens
Source: KEA3, ARCHS4.coexp library
Content: genes co-expressed with the kinase across public RNA-seq samples

Co-expressed genes (300):
ACLY, AHCY, AK2, ALYREF, ANAPC1, ANLN, ANP32A, ARHGAP11A, ASPM, ATAD2, ATAD3A, ATXN2L, AURKA, BLTP2, BRD2, BUB1, BUB1B, C1QBP, CAD, CANX, CAPRIN1, CARM1, CBX2, CCNA2, CCNB1,
CCNF, CCT3, CCT4, CCT5, CCT6A, CCT7, CDC20, CDC25A, CDC6, CDCA2, CDCA4, CDCA5, CDCA8, CDT1, CENPA, CENPO, CEP55, CHAF1A, CHD4, CHERP, CKAP5, CLUH, CNOT1, CSE1L, CTPS1,
DARS2, DAZAP1, DDB1, DDX11, DDX21, DDX54, DEK, DEPDC1, DHFR, DHX37, DHX9, DSCC1, DTL, E2F1, E2F8, ECT2, EEF2, EIF3B, EIF3C, EIF4A1, EIF4B, EIF4G1, EIF4H, EIF5A, ENTR1,
ERCC6L, ESPL1, ETF1, EXO1, FANCI, FBXL19, FBXO5, FEN1, FKBP4, FOXM1, G3BP1, GANAB, GATAD2A, GCN1, GINS1, GTF3C1, GTF3C4, GTSE1, H2AX, H2BC17, H3C2, HCFC1, HDGF, HEATR1, HIRA,
HJURP, HMGA1, HMMR, HNRNPAB, HNRNPF, HNRNPK, HNRNPL, HNRNPM, HNRNPU, HNRNPUL1, HSPA9, HSPD1, HUWE1, ICMT, ILF3, IMPDH2, INCENP, IPO4, IPO5, IPO7, IQGAP3, IRAK1, JPT2, KDM1A, KDM5C,
KHSRP, KIF11, KIF20A, KIF23, KIF2C, KIF4A, KIFC1, KPNB1, LARP1, LMNB1, LMNB2, LONP1, LRPPRC, LRRC59, MAZ, MCM10, MCM3, MCM4, MCM5, MCM6, MCM7, MCMBP, MDC1, MDN1, MELK,
MKI67, MTA2, MTHFD1, MTOR, MYBBP1A, MYBL2, NACC1, NCAPD2, NCAPD3, NCAPG, NCAPG2, NCAPH, NDC1, NEMP1, NOC2L, NOLC1, NONO, NOP14, NOP9, NPM3, NSD2, NSUN2, NUP153, NUP155, NUP188,
NUP205, NUP210, ORC1, PA2G4, PAICS, PARP1, PCNA, PDCD11, PES1, PFAS, PGAM5, PHB2, PHF19, PIP5K1A, PKM, PKMYT1, PKN3, PLK1, POLD1, POLE, POLQ, POLR1A, POM121, PPM1G, PPRC1,
PRC1, PRKDC, PRMT1, PRPF8, PRRC2A, PSMD3, PYCR1, RACGAP1, RAD23B, RAD54L, RANGAP1, RAVER1, RBM12, RBM15, RCC1, RCC2, RECQL4, RFC3, RPL4, RPL7A, RRM2, RRP1B, RRS1, RUMY2, RUMY3,
RUMY4, SACK1D, SAE1, SAPCD2, SERBP1, SF3A1, SF3B2, SF3B3, SFPQ, SHCBP1, SHMT2, SLC1A5, SLC7A1, SMARCC1, SMC1A, SMC2, SMC4, SMG5, SND1, SNRPA, SPAG5, SRRT, SRSF1, SRSF2, SSRP1,
STIL, STIP1, SUPT16H, SYNCRIP, TACC3, TAF15, TARS1, TCF19, TCF3, TCOF1, TEAD4, TFDP1, THOP1, TICRR, TIMELESS, TK1, TMPO, TOMM40, TONSL, TOP2A, TOPBP1, TPX2, TRAP1, TRIM28, TRIP13,
TROAP, TRRAP, TSSK5P, TTLL12, TUBA1B, TUBB, TYMS, U2AF2, UBA2, UBE2S, UBTF, UCK2, URB2, USP5, VARS1, WDR5, XPO1, XPO5, XPOT, XRCC6, YBX1, ZBTB12, ZNF367, ZNF598, ZWINT

Kinase: HASPIN (histone H3 associated protein kinase)
